Organism: Sus scrofa
Source: Gene Ontology annotations
Aspect: biological process
Evidence codes: IEA electronic annotation

Genes annotated directly (1):
- C10H1orf115 (chromosome 10 C1orf115 homolog): involved in, IEA

GO term: regulation of response to drug
Any process that modulates the frequency, rate or extent of response to drug.
Identifier: GO:2001023
Parent terms: is a regulation of response to stimulus
Regulates: regulates response to xenobiotic stimulus
